Organism: Danio rerio
Source: Gene Ontology annotations
Aspect: biological process
Evidence codes: IBA biological aspect of ancestor; IEA electronic annotation

Genes annotated directly (2):
- aqp7 (aquaporin 7): involved in, IEA
- aqp10b (aquaporin 10b): involved in, IBA

GO term: glycerol transmembrane transport
The directed movement of glycerol across a membrane. Glycerol is 1,2,3-propanetriol, a sweet, hygroscopic, viscous liquid, widely distributed in nature as a constituent of many lipids.
Identifier: GO:0015793
Parent terms: is a polyol transmembrane transport; is a carbohydrate transmembrane transport
